GO term: neutrophil differentiation
Species: Canis lupus familiaris
Database: Gene Ontology annotations
Description: The process in which a myeloid precursor cell acquires the specialized features of a neutrophil.
Identifier: GO:0030223
Synonyms: neutrophil cell differentiation; neutrophil granulocyte differentiation; neutrophil granulocytopoiesis
Parent terms: is a granulocyte differentiation
Aspect: biological process
Evidence codes: IEA electronic annotation

Genes annotated directly (3):
- LEF1 (lymphoid enhancer binding factor 1): involved in, IEA
- JAGN1 (jagunal homolog 1): involved in, IEA
- LBR (lamin B receptor): involved in, IEA
